Set: regulation of growth rate (GO:0040009)
Species: Drosophila melanogaster
Database: FlyEnrichr library GO Biological Process GeneRIF Predicted zscore
Set type: genes predicted for the term from their co-expression with genes already linked to it

Genes (14):
Brf, cpa, drk, Gr61a, Mlc-c, mys, ppk29, Ras85D, Septin2, Shc, sqh, Ssu72, su(f), Tre1
